NFS1 (Saccharomyces cerevisiae): relations recorded in curated interaction databases

NFS1 interacts with ACP1 (IntAct) [PMID 16554755]; CCT8 (IntAct) [PMID 19536198]; CDC25 (IntAct) [PMID 19841731]; COX20 (BioGRID) [PMID 27550809]; COX4 (BioGRID) [PMID 23864706]; FMC1 (IntAct) [PMID 16554755]; NAF1 (IntAct) [PMID 14690591]; SSA1 (IntAct) [PMID 19536198]; SSA2 (IntAct) [PMID 16429126, 19536198].
NFS1 is affected by pyridoxal 5'-phosphate(2-) (IntAct) [PMID 14681455, 26342079].